Compound: OMIPALISIB
Species: Homo sapiens
Database: DGIdb

Targets (20):
- AKT3 (AKT serine/threonine kinase 3): inhibitor; MyCancerGenomeClinicalTrial
- AKT1 (AKT serine/threonine kinase 1): inhibitor; MyCancerGenomeClinicalTrial
- MAP2K1 (mitogen-activated protein kinase kinase 1): JAX-CKB
- PIK3R5 (phosphoinositide-3-kinase regulatory subunit 5): inhibitor; ChEMBL, MyCancerGenomeClinicalTrial
- PIK3R3 (phosphoinositide-3-kinase regulatory subunit 3): inhibitor; ChEMBL, MyCancerGenomeClinicalTrial
- RET (ret proto-oncogene): JAX-CKB
- PIK3R6 (phosphoinositide-3-kinase regulatory subunit 6): inhibitor; MyCancerGenomeClinicalTrial
- PIK3R2 (phosphoinositide-3-kinase regulatory subunit 2): inhibitor; ChEMBL, MyCancerGenomeClinicalTrial
- PIK3CB (phosphatidylinositol-4,5-bisphosphate 3-kinase catalytic subunit beta): inhibitor; ChEMBL, ClearityFoundationClinicalTrial, GuideToPharmacology, MyCancerGenomeClinicalTrial
- PIK3R4 (phosphoinositide-3-kinase regulatory subunit 4): inhibitor; MyCancerGenomeClinicalTrial
- NRAS (NRAS proto-oncogene, GTPase): CIViC, JAX-CKB
- PIK3R1 (phosphoinositide-3-kinase regulatory subunit 1): inhibitor; ChEMBL, ClearityFoundationBiomarkers, MyCancerGenomeClinicalTrial
- EML4 (EMAP like 4): JAX-CKB
- PIK3CG (phosphatidylinositol-4,5-bisphosphate 3-kinase catalytic subunit gamma): inhibitor; ChEMBL, ClearityFoundationClinicalTrial, GuideToPharmacology, MyCancerGenomeClinicalTrial, TTD
- MTOR (mechanistic target of rapamycin kinase): inhibitor; ChEMBL, GuideToPharmacology
- PIK3CA (phosphatidylinositol-4,5-bisphosphate 3-kinase catalytic subunit alpha): inhibitor; ChEMBL, ClearityFoundationBiomarkers, ClearityFoundationClinicalTrial, GuideToPharmacology, JAX-CKB, MyCancerGenomeClinicalTrial
- PIK3CD (phosphatidylinositol-4,5-bisphosphate 3-kinase catalytic subunit delta): inhibitor; ChEMBL, ClearityFoundationClinicalTrial, GuideToPharmacology, MyCancerGenomeClinicalTrial
- BRAF (B-Raf proto-oncogene, serine/threonine kinase): JAX-CKB
- PTEN (phosphatase and tensin homolog): ClearityFoundationBiomarkers
- AKT2 (AKT serine/threonine kinase 2): inhibitor; MyCancerGenomeClinicalTrial
